GO term: negative regulation of CD40 signaling pathway
Species: Sus scrofa
Database: Gene Ontology annotations
Description: Any process that stops, prevents or reduces the frequency, rate or extent of signaling via the CD40 signaling pathway.
Identifier: GO:2000349
Synonyms: negative regulation of CD40 signalling pathway
Parent terms: is a negative regulation of signal transduction; is a regulation of CD40 signaling pathway
Regulates: negatively regulates CD40 signaling pathway
Aspect: biological process
Evidence codes: IEA electronic annotation

Genes annotated directly (2):
- TNFAIP3 (TNF alpha induced protein 3): involved in, IEA
- SLAMF1 (signaling lymphocytic activation molecule family member 1): involved in, IEA
